Term: tracheal epithelium
Species: Homo sapiens
Database: TISSUES (Jensen lab), knowledge channel; confidence from 1 to 5
Identifier: BTO:0001389
Parent terms: is a epithelium; is a respiratory epithelium; part of trachea
Aspect: BrendaTissueOBO

Genes annotated directly (3):
- PLEKHB1 (pleckstrin homology domain containing B1): confidence 4, UniProtKB-RC
- DEFB103A (defensin beta 103A): confidence 4, UniProtKB-RC
- DEFB103B (defensin beta 103B): confidence 4, UniProtKB-RC
